Organism: Drosophila melanogaster
Source: FlyBase gene groups

Members (5):
IFT43 Oseg1 Oseg4 Oseg6 rempA

Gene group: Intraflagellar transport subcomplex-a (IFT-A)
Identifier: FBgg0000075
Parent terms: subgroup of Intraflagellar transport complexes (IFT)
